Disease: focal segmental glomerulosclerosis 1
Species: Xenopus laevis
Database: Alliance of Genome Resources disease annotations
Description: A focal segmental glomerulosclerosis that has material basis in an autosomal dominant mutation of the ACTN4 gene on chromosome 19q13.2.
Identifier: DOID:0111128
Synonyms: focal sclerosis with hyalinosis; FSGS1
Parent terms: is a autosomal dominant disease; is a focal segmental glomerulosclerosis
Evidence codes: IEA electronic annotation

Associated genes (2):
- actn4.L (actinin alpha 4 L homeolog): implicated via orthology, IEA based on ACTN4 (Hsa)
- actn4.S (actinin alpha 4 S homeolog): implicated via orthology, IEA based on ACTN4 (Hsa)
